Gene list: Prominent nasal bridge (HP:0000426)
Species: Homo sapiens
Database: Enrichr library Human Phenotype Ontology
Set type: genes associated with a phenotype
Resource: http://www.human-phenotype-ontology.org/

Genes (100):
- ACTG2 (actin gamma 2, smooth muscle)
- AFF2 (ALF transcription elongation factor 2)
- AHI1 (Abelson helper integration site 1)
- ARL13B (ARF like GTPase 13B)
- ARL6 (ARF like GTPase 6)
- ARVCF (ARVCF delta catenin family member)
- ARX (aristaless related homeobox)
- ATIC (5-aminoimidazole-4-carboxamide ribonucleotide formyltransferase/IMP cyclohydrolase)
- ATPAF2 (ATP synthase mitochondrial F1 complex assembly factor 2)
- B9D1 (B9 domain containing 1)
- BBIP1 (BBSome interacting protein 1)
- BBS1 (Bardet-Biedl syndrome 1)
- BBS10 (Bardet-Biedl syndrome 10)
- BBS12 (Bardet-Biedl syndrome 12)
- BBS2 (Bardet-Biedl syndrome 2)
- BBS4 (Bardet-Biedl syndrome 4)
- BBS5 (Bardet-Biedl syndrome 5)
- BBS7 (Bardet-Biedl syndrome 7)
- BBS9 (Bardet-Biedl syndrome 9)
- BCOR (BCL6 corepressor)
- BCR (BCR activator of RhoGEF and GTPase)
- CASK (calcium/calmodulin dependent serine protein kinase)
- CC2D2A (coiled-coil and C2 domain containing 2A)
- CEP152 (centrosomal protein 152)
- CEP290 (centrosomal protein 290)
- CEP41 (centrosomal protein 41)
- COLEC11 (collectin subfamily member 11)
- COMT (catechol-O-methyltransferase)
- CPLANE1 (ciliogenesis and planar polarity effector complex subunit 1)
- CRKL (CRK like proto-oncogene, adaptor protein)
- CSPP1 (centrosome and spindle pole associated protein 1)
- DCAF17 (DDB1 and CUL4 associated factor 17)
- EDN3 (endothelin 3)
- EDNRB (endothelin receptor type B)
- ERCC1 (ERCC excision repair 1, endonuclease non-catalytic subunit)
- ERCC6 (ERCC excision repair 6, chromatin remodeling factor)
- GP1BB (glycoprotein Ib platelet subunit beta)
- HDAC8 (histone deacetylase 8)
- HIRA (histone cell cycle regulator)
- HMGA2 (high mobility group AT-hook 2)
- HSPG2 (heparan sulfate proteoglycan 2)
- IFT27 (intraflagellar transport 27)
- IGBP1 (immunoglobulin binding protein 1)
- INPP5E (inositol polyphosphate-5-phosphatase E)
- KANSL1 (KAT8 regulatory NSL complex subunit 1)
- KAT6B (lysine acetyltransferase 6B)
- KDM5C (lysine demethylase 5C)
- KIF7 (kinesin family member 7)
- KIFBP (kinesin family binding protein)
- LEMD3 (LEM domain containing 3)
- LZTFL1 (leucine zipper transcription factor like 1)
- MAPK1 (mitogen-activated protein kinase 1)
- MED12 (mediator complex subunit 12)
- MEIS2 (Meis homeobox 2)
- MGAT2 (alpha-1,6-mannosyl-glycoprotein 2-beta-N-acetylglucosaminyltransferase)
- MKKS (MKKS centrosomal shuttling protein)
- MKS1 (MKS transition zone complex subunit 1)
- NDE1 (nudE neurodevelopment protein 1)
- NHS (NHS actin remodeling regulator)
- NPHP1 (nephrocystin 1)
- NSDHL (NAD(P) dependent 3-beta-hydroxysteroid dehydrogenase NSDHL)
- NSUN2 (NOP2/Sun RNA methyltransferase 2)
- OFD1 (OFD1 centriole and centriolar satellite protein)
- PAX3 (paired box 3)
- PCNT (pericentrin)
- PDE6D (phosphodiesterase 6D)
- RAB3GAP2 (RAB3 GTPase activating non-catalytic protein subunit 2)
- RARS2 (arginyl-tRNA synthetase 2, mitochondrial)
- RB1 (RB transcriptional corepressor 1)
- RECQL4 (RecQ like helicase 4)
- RELN (reelin)
- RPGRIP1L (RPGRIP1 like)
- SATB2 (SATB homeobox 2)
- SDCCAG8 (SHH signaling and ciliogenesis regulator SDCCAG8)
- SEC23A (SEC23 homolog A, COPII component)
- SF3B4 (splicing factor 3b subunit 4)
- SIM1 (SIM bHLH transcription factor 1)
- SMAD4 (SMAD family member 4)
- SMC3 (structural maintenance of chromosomes 3)
- SNAP29 (synaptosome associated protein 29)
- SOX10 (SRY-box transcription factor 10)
- TBX1 (T-box transcription factor 1)
- TCTN1 (tectonic family member 1)
- TCTN2 (tectonic family member 2)
- TCTN3 (tectonic family member 3)
- TMEM138 (transmembrane protein 138)
- TMEM216 (transmembrane protein 216)
- TMEM231 (transmembrane protein 231)
- TMEM237 (transmembrane protein 237)
- TMEM67 (transmembrane protein 67)
- TP63 (tumor protein p63)
- TRIM32 (tripartite motif containing 32)
- TTC8 (tetratricopeptide repeat domain 8)
- UFD1 (ubiquitin recognition factor in ER associated degradation 1)
- UPF3B (UPF3B regulator of nonsense mediated mRNA decay)
- VPS13B (vacuolar protein sorting 13 homolog B)
- WDPCP (WD repeat containing planar cell polarity effector)
- ZDHHC9 (zDHHC palmitoyltransferase 9)
- ZNF335 (zinc finger protein 335)
- ZNF423 (zinc finger protein 423)
